Organism: Homo sapiens
Source: Rat Genome Database disease ontology annotations
Evidence codes: EXP inferred from experiment; IAGP association of genotype and phenotype

Genes annotated directly (43):
- SURF1 (SURF1 cytochrome c oxidase assembly factor): IAGP from ClinVar; IAGP from ClinVar PMID:10443880; IAGP from ClinVar PMID:17576681
- HACE1 (HECT domain and ankyrin repeat containing E3 ubiquitin protein ligase 1): IAGP from ClinVar PMID:25741868
- BLTP1 (bridge-like lipid transfer protein family member 1): IAGP from ClinVar PMID:25741868
- SMC1A (structural maintenance of chromosomes 1A): IAGP from ClinVar PMID:20635401; IAGP from ClinVar PMID:25125236; IAGP from ClinVar PMID:25741868
- DDX3X (DEAD-box helicase 3 X-linked): IAGP from ClinVar PMID:25741868
- KCNQ2 (potassium voltage-gated channel subfamily Q member 2): IAGP from ClinVar PMID:25741868
- NAA10 (N-alpha-acetyltransferase 10, NatA catalytic subunit): IAGP from ClinVar PMID:25741868
- RSF1 (remodeling and spacing factor 1): IAGP from ClinVar PMID:25741868
- RPS6KA3 (ribosomal protein S6 kinase A3): IAGP from ClinVar PMID:25741868
- WDR19 (WD repeat domain 19): IAGP from ClinVar PMID:23683095
- NIPBL (NIPBL cohesin loading factor): IAGP from ClinVar PMID:15146186; IAGP from ClinVar PMID:25741868
- CDH23 (cadherin related 23): IAGP from ClinVar PMID:18429043
- MYO15A (myosin XVA): IAGP from ClinVar PMID:24033266
- MTFMT (mitochondrial methionyl-tRNA formyltransferase): IAGP from ClinVar PMID:21907147
- LRPPRC (leucine rich pentatricopeptide repeat containing): IAGP from ClinVar PMID:25741868
- FUCA1 (alpha-L-fucosidase 1): IAGP from ClinVar PMID:10094192
- KMT2D (lysine methyltransferase 2D): IAGP from ClinVar PMID:21280141; IAGP from ClinVar PMID:25741868
- DHX30 (DExH-box helicase 30): IAGP from ClinVar PMID:25741868
- SMARCA2 (SWI/SNF related BAF chromatin remodeling complex subunit ATPase 2): IAGP from ClinVar PMID:22366787
- SMARCA4 (SWI/SNF related BAF chromatin remodeling complex subunit ATPase 4): IAGP from ClinVar PMID:25741868
- YY1 (YY1 transcription factor): IAGP from ClinVar PMID:25741868
- POMC (proopiomelanocortin): EXP from CTD PMID:1324751
- UMPS (uridine monophosphate synthetase): IAGP from ClinVar PMID:25741868
- CREBBP (CREB binding lysine acetyltransferase): IAGP from ClinVar; IAGP from ClinVar PMID:25741868
- GHSR (growth hormone secretagogue receptor): IAGP from ClinVar PMID:14715843
- MECP2 (methyl-CpG binding protein 2): IAGP from ClinVar PMID:25741868
- CAV1 (caveolin 1): IAGP from ClinVar PMID:25741868
- MYH6 (myosin heavy chain 6): IAGP from ClinVar PMID:25741868
- SYT2 (synaptotagmin 2): IAGP from ClinVar PMID:25192047
- WDR45 (WD repeat domain 45): IAGP from ClinVar PMID:23176820
- ERF (ETS2 repressor factor): IAGP from ClinVar PMID:25741868
- EP300 (EP300 lysine acetyltransferase): IAGP from ClinVar PMID:25741868
- LINS1 (lines homolog 1): IAGP from ClinVar PMID:28492532
- ARID1B (AT-rich interaction domain 1B): IAGP from ClinVar; IAGP from ClinVar PMID:25674384
- ASXL1 (ASXL transcriptional regulator 1): IAGP from ClinVar; IAGP from ClinVar PMID:16412590; IAGP from ClinVar PMID:25741868
- ABCC9 (ATP binding cassette subfamily C member 9): IAGP from ClinVar PMID:22608503; IAGP from ClinVar PMID:25741868
- KMT2A (lysine methyltransferase 2A): IAGP from ClinVar; IAGP from ClinVar PMID:22795537; IAGP from ClinVar PMID:25741868
- AFF2 (ALF transcription elongation factor 2): IAGP from ClinVar PMID:25741868
- CEP120 (centrosomal protein 120): IAGP from ClinVar PMID:25251415; IAGP from ClinVar PMID:25741868
- HESX1 (HESX homeobox 1): IAGP from ClinVar PMID:19093031
- PTPN11 (protein tyrosine phosphatase non-receptor type 11): IAGP from ClinVar PMID:11992261
- ACTL6A (actin like 6A): IAGP from ClinVar PMID:25741868
- SRCAP (Snf2 related CREBBP activator protein): IAGP from ClinVar PMID:23621943

Genes annotated directly: IAGP from ClinVar (9):
- ASXL3 (ASXL transcriptional regulator 3)
- DNMT3A (DNA methyltransferase 3 alpha)
- KMT2E (lysine methyltransferase 2E (inactive))
- MED13 (mediator complex subunit 13)
- NFASC (neurofascin)
- NFIX (nuclear factor I X)
- PHF6 (PHD finger protein 6)
- SETD5 (SET domain containing 5)
- UBE2A (ubiquitin conjugating enzyme E2 A)

Further genes annotated to more specific terms (4):
- HSD11B1 (hydroxysteroid 11-beta dehydrogenase 1)
- NANS (N-acetylneuraminate synthase)
- H6PD (hexose-6-phosphate dehydrogenase/glucose 1-dehydrogenase)
- TWIST2 (twist family bHLH transcription factor 2)

Disease: Hirsutism
A condition observed in WOMEN and CHILDREN when there is excess coarse body hair of an adult male distribution pattern, such as facial and chest areas. It is the result of elevated ANDROGENS from the OVARIES, the ADRENAL GLANDS, or exogenous sources. The concept does not include HYPERTRICHOSIS, which is an androgen-independent excessive hair growth.
Identifier: DOID:9004507
Parent terms: is a hair disease; is a Virilism
Child terms with annotated genes: Barber-Say syndrome (1); spondyloepimetaphyseal dysplasia, Genevieve-type (1); cortisone reductase deficiency (2)
